BOCEPREVIR
Homo sapiens, Probes & Drugs

Targets (12):
- CMA1 (chymase 1): biochemical pActivity 7.5
- CTSA (cathepsin A): inhibitor; biochemical pActivity 6.0
- CTSB (cathepsin B): biochemical pActivity 5.21
- CTSF (cathepsin F): biochemical pActivity 5.96
- CTSK (cathepsin K): biochemical pActivity 7.4
- CTSL (cathepsin L): biochemical pActivity 6.12
- CTSS (cathepsin S): biochemical pActivity 6.92
- CTSV (cathepsin V): biochemical pActivity 7.12
- ELANE (elastase, neutrophil expressed): biochemical pActivity 4.77
- GDI1 (GDP dissociation inhibitor 1): biochemical pActivity 5.18
- KRAS (KRas proto-oncogene, GTPase): inhibitor; biochemical pActivity 7.85; drug target
- REP: covalent; biochemical pActivity 5.32; cellular pActivity 5.24
